# glyceraldehyde-3-phosphate biosynthetic process

Organism: Aspergillus nidulans FGSC A4
Source: Gene Ontology annotations
Aspect: biological process
Evidence codes: IBA biological aspect of ancestor

The chemical reactions and pathways resulting in the formation of glyceraldehyde-3-phosphate, an important intermediate in glycolysis.

Genes annotated directly (2):
- ANIA_05908 (protein tpiB): involved in, IBA
- tpiA: involved in, IBA

Identifier: GO:0046166
Synonyms: glyceraldehyde 3-phosphate biosynthesis; glyceraldehyde 3-phosphate biosynthetic process; glyceraldehyde-3-phosphate anabolism; glyceraldehyde-3-phosphate biosynthesis; glyceraldehyde-3-phosphate formation; glyceraldehyde-3-phosphate synthesis
Parent terms: is a glyceraldehyde-3-phosphate metabolic process; is a aldehyde biosynthetic process; is a organophosphate biosynthetic process; is a carbohydrate derivative biosynthetic process
